Organism: Homo sapiens
Source: TFLink, small- and large-scale evidence (part 3 of 5)

Targets, continued:
ITGA3, ITGA4, ITGA5, ITGA6, ITGA7, ITGA8, ITGA9, ITGAE, ITGAL, ITGAM, ITGAV, ITGAX, ITGB1, ITGB1BP1, ITGB1BP2, ITGB2, ITGB3, ITGB3BP, ITGB4, ITGB5, ITGB6, ITGB7, ITGB8, ITGBL1, ITIH1,
ITIH2, ITIH3, ITIH4, ITIH5, ITIH6, ITK, ITLN1, ITLN2, ITM2A, ITM2B, ITM2C, ITPA, ITPK1, ITPKA, ITPKB, ITPKC, ITPR1, ITPR2, ITPR3, ITPRID1, ITPRID2, ITPRIP, ITPRIPL2, ITSN1, ITSN2,
IVD, IVL, IVNS1ABP, IWS1, IYD, IZUMO1, IZUMO1R, IZUMO2, IZUMO3, IZUMO4, JADE1, JADE2, JADE3, JAG1, JAG2, JAGN1, JAK1, JAK2, JAKMIP1, JAKMIP2, JAKMIP3, JAM2, JAM3, JAML, JARID2,
JAZF1, JCAD, JDP2, JHY, JKAMP, JMJD1C, JMJD4, JMJD6, JMJD7, JMJD8, JMY, JOSD1, JOSD2, JPH1, JPH2, JPH3, JPH4, JPT1, JPT2, JRK, JRKL, JSRP1, JTB, JUN, JUNB,
JUND, JUP, KAAG1, KALRN, KANK1, KANK2, KANK3, KANK4, KANSL1, KANSL1L, KANSL2, KANSL3, KANTR, KARS1, KASH5, KAT14, KAT2A, KAT2B, KAT5, KAT6A, KAT6B, KAT7, KAT8, KATNA1, KATNAL1,
KATNAL2, KATNB1, KATNBL1, KATNIP, KAZALD1, KAZN, KBTBD11, KBTBD12, KBTBD2, KBTBD3, KBTBD4, KBTBD6, KBTBD7, KBTBD8, KCMF1, KCNA1, KCNA2, KCNA3, KCNA5, KCNA6, KCNAB1, KCNAB2, KCNAB3, KCNB1, KCNB2,
KCNC1, KCNC2, KCNC3, KCNC4, KCND2, KCND3, KCNE1, KCNE2, KCNE3, KCNE4, KCNF1, KCNG1, KCNG3, KCNG4, KCNH1, KCNH2, KCNH3, KCNH4, KCNH5, KCNH6, KCNH7, KCNH8, KCNIP1, KCNIP2, KCNIP3,
KCNIP4, KCNJ1, KCNJ10, KCNJ11, KCNJ12, KCNJ13, KCNJ15, KCNJ16, KCNJ2, KCNJ3, KCNJ4, KCNJ5, KCNJ5-AS1, KCNJ6, KCNJ8, KCNJ9, KCNK1, KCNK10, KCNK12, KCNK13, KCNK15, KCNK16, KCNK17, KCNK2, KCNK3,
KCNK4, KCNK5, KCNK6, KCNK7, KCNK9, KCNMA1, KCNMB1, KCNMB2, KCNMB3, KCNMB4, KCNN1, KCNN2, KCNN3, KCNN4, KCNQ1, KCNQ2, KCNQ3, KCNQ4, KCNQ5, KCNRG, KCNS2, KCNS3, KCNT1, KCNT2, KCNU1,
KCNV1, KCNV2, KCP, KCTD1, KCTD10, KCTD11, KCTD12, KCTD13, KCTD14, KCTD15, KCTD16, KCTD17, KCTD18, KCTD19, KCTD2, KCTD20, KCTD21, KCTD3, KCTD4, KCTD5, KCTD6, KCTD7, KCTD8, KCTD9, KDELR1,
KDELR2, KDELR3, KDF1, KDM1A, KDM1B, KDM2A, KDM2B, KDM3A, KDM3B, KDM4A, KDM4B, KDM4C, KDM4D, KDM4E, KDM4F, KDM5A, KDM5B, KDM5C, KDM5D, KDM6A, KDM6B, KDM7A, KDM8, KDR, KDSR,
KEAP1, KEL, KGD4, KHDC1, KHDC1L, KHDC4, KHDRBS1, KHDRBS2, KHDRBS3, KHK, KHNYN, KHSRP, KIAA0040, KIAA0232, KIAA0319, KIAA0319L, KIAA0408, KIAA0513, KIAA0586, KIAA0753, KIAA0825, KIAA0930, KIAA1143, KIAA1191, KIAA1217,
KIAA1328, KIAA1549, KIAA1549L, KIAA1586, KIAA1614, KIAA1671, KIAA1755, KIAA1958, KIAA2012, KIAA2013, KICS2, KIDINS220, KIF11, KIF12, KIF13A, KIF13B, KIF14, KIF15, KIF16B, KIF17, KIF18A, KIF18B, KIF19, KIF1A, KIF1B,
KIF1C, KIF20A, KIF20B, KIF21A, KIF21B, KIF22, KIF23, KIF24, KIF25, KIF26A, KIF26B, KIF27, KIF2A, KIF2B, KIF2C, KIF3A, KIF3B, KIF3C, KIF4A, KIF4B, KIF5A, KIF5B, KIF5C, KIF6, KIF7,
KIF9, KIFAP3, KIFBP, KIFC1, KIFC2, KIFC3, KIN, KIR2DL4, KIR3DX1, KIRREL1, KIRREL2, KIRREL3, KISS1R, KIT, KITLG, KIZ, KL, KLB, KLC1, KLC2, KLC3, KLC4, KLF1, KLF10, KLF11,
KLF12, KLF13, KLF14, KLF15, KLF16, KLF17, KLF2, KLF3, KLF4, KLF5, KLF6, KLF7, KLF8, KLF9, KLHDC1, KLHDC10, KLHDC2, KLHDC3, KLHDC4, KLHDC7A, KLHDC7B, KLHDC8A, KLHDC8B, KLHDC9, KLHL1,
KLHL11, KLHL12, KLHL13, KLHL14, KLHL15, KLHL17, KLHL18, KLHL2, KLHL20, KLHL21, KLHL22, KLHL23, KLHL24, KLHL25, KLHL26, KLHL27, KLHL28, KLHL29, KLHL3, KLHL30, KLHL31, KLHL32, KLHL33, KLHL35, KLHL36,
KLHL38, KLHL4, KLHL40, KLHL41, KLHL42, KLHL5, KLHL6, KLHL7, KLHL8, KLHL9, KLK1, KLK10, KLK11, KLK12, KLK13, KLK14, KLK15, KLK2, KLK3, KLK4, KLK6, KLK8, KLKB1, KLLN, KLRB1,
KLRC1, KLRC2, KLRC3, KLRC4, KLRC4-KLRK1, KLRD1, KLRF1, KLRF2, KLRG1, KLRG2, KLRK1, KMO, KMT2A, KMT2B, KMT2C, KMT2D, KMT2E, KMT5A, KMT5B, KMT5C, KNCN, KNG1, KNL1, KNOP1, KNSTRN,
KNTC1, KPLCE, KPNA1, KPNA2, KPNA3, KPNA4, KPNA5, KPNA6, KPNA7, KPNB1, KPRP, KPTN, KRABD1, KRABD2, KRABD3, KRABD4, KRABD5, KRAS, KRCC1, KREMEN1, KREMEN2, KRI1, KRIT1, KRR1, KRT1,
KRT10, KRT10-AS1, KRT12, KRT13, KRT15, KRT16, KRT17, KRT18, KRT19, KRT2, KRT20, KRT23, KRT24, KRT26, KRT27, KRT28, KRT3, KRT32, KRT36, KRT37, KRT39, KRT4, KRT40, KRT5, KRT6A,
KRT6B, KRT6C, KRT7, KRT72, KRT73, KRT75, KRT76, KRT77, KRT79, KRT8, KRT80, KRT81, KRT82, KRT83, KRT84, KRT85, KRT86, KRTAP1-1, KRTAP1-3, KRTAP1-4, KRTAP1-5, KRTAP10-1, KRTAP10-12, KRTAP10-3, KRTAP10-4,
KRTAP10-5, KRTAP10-6, KRTAP10-7, KRTAP12-1, KRTAP12-2, KRTAP12-3, KRTAP13-2, KRTAP13-3, KRTAP13-4, KRTAP16-1, KRTAP17-1, KRTAP19-1, KRTAP19-4, KRTAP2-1, KRTAP2-3, KRTAP2-4, KRTAP20-2, KRTAP20-3, KRTAP20-4, KRTAP21-2, KRTAP21-3, KRTAP23-1, KRTAP26-1, KRTAP27-1, KRTAP29-1,
KRTAP3-1, KRTAP3-2, KRTAP3-3, KRTAP4-1, KRTAP4-12, KRTAP4-3, KRTAP4-4, KRTAP4-5, KRTAP4-6, KRTAP4-7, KRTAP4-8, KRTAP5-10, KRTAP5-2, KRTAP5-5, KRTAP5-6, KRTAP5-7, KRTAP7-1, KRTAP9-1, KRTAP9-2, KRTAP9-3, KRTAP9-6, KRTAP9-8, KRTAP9-9, KRTCAP2, KRTCAP3,
KRTDAP, KSR1, KSR2, KTI12, KTN1, KXD1, KY, KYAT1, KYAT3, KYNU, L1CAM, L1TD1, L2HGDH, L3HYPDH, L3MBTL1, L3MBTL2, L3MBTL3, L3MBTL4, LACC1, LACRT, LACTB, LACTB2, LACTBL1, LAD1, LAG3,
LAGE3, LALBA, LAMA1, LAMA2, LAMA3, LAMA4, LAMA5, LAMB1, LAMB2, LAMB3, LAMB4, LAMC1, LAMC2, LAMC3, LAMP1, LAMP2, LAMP3, LAMP5, LAMTOR1, LAMTOR2, LAMTOR3, LAMTOR4, LAMTOR5, LANCL1, LANCL2,
LANCL3, LAP3, LAPTM4A, LAPTM4B, LAPTM5, LARGE1, LARGE2, LARP1, LARP1B, LARP4, LARP4B, LARP6, LARP7, LARS1, LARS2, LAS1L, LASP1, LAT2, LATS1, LATS2, LAX1, LAYN, LBH, LBHD1, LBP,
LBR, LBX1, LBX2, LCA5, LCA5L, LCAT, LCE1B, LCE1D, LCE1E, LCE1F, LCE3D, LCE3E, LCE6A, LCK, LCLAT1, LCMT1, LCMT2, LCN12, LCN15, LCN2, LCN8, LCN9, LCNL1, LCOR, LCORL,
LCP1, LCP2, LCT, LCTL, LDAF1, LDAH, LDB1, LDB2, LDB3, LDHA, LDHB, LDHC, LDHD, LDLR, LDLRAD1, LDLRAD2, LDLRAD3, LDLRAD4, LDLRAP1, LDOC1, LEAP2, LECT2, LEF1, LEFTY1, LEKR1,
LEMD1, LEMD2, LEMD3, LENEP, LENG1, LENG8, LEO1, LEP, LEPR, LEPROT, LEPROTL1, LETM1, LETM2, LETMD1, LFNG, LGALS1, LGALS12, LGALS14, LGALS3, LGALS3BP, LGALS4, LGALS8, LGALS9, LGALS9C, LGALSL,
LGI1, LGI2, LGI3, LGI4, LGMN, LGR4, LGR5, LGR6, LGSN, LHB, LHCGR, LHFPL1, LHFPL2, LHFPL3, LHFPL4, LHFPL5, LHFPL6, LHFPL7, LHPP, LHX1, LHX2, LHX3, LHX4, LHX5, LHX6,
LHX8, LHX9, LIAS, LIAT1, LIF, LIFR, LIG1, LIG3, LIG4, LILRB4, LIM2, LIMA1, LIMCH1, LIMD1, LIMD2, LIME1, LIMK1, LIMK2, LIMS1, LIMS2, LIMS3, LIMS4, LIN28A, LIN28B, LIN37,
LIN52, LIN54, LIN7A, LIN7B, LIN7C, LIN9, LINC02693, LINC02694, LINC02898, LINC02914, LINC02961, LINC03040, LINC03041, LINC03042, LINC03043, LINGO1, LINGO2, LINS1, LIPA, LIPC, LIPE, LIPF, LIPG, LIPH, LIPI,
LIPJ, LIPM, LIPN, LIPT1, LIPT2, LITAF, LITAFD, LIX1, LIX1L, LKAAEAR1, LLGL1, LLGL2, LLPH, LMAN1, LMAN1L, LMAN2, LMAN2L, LMBR1, LMBR1L, LMBRD1, LMBRD2, LMCD1, LMF1, LMF2, LMLN,
LMNA, LMNB1, LMNB2, LMNTD1, LMNTD2, LMO1, LMO2, LMO3, LMO4, LMO7, LMO7DN, LMOD1, LMOD2, LMOD3, LMTK1, LMTK2, LMTK3, LMX1A, LMX1B, LNP1, LNPEP, LNPK, LNX1, LNX2, LOC100505841,
LOC102723971, LOC102724159, LOC112694756, LOC114841037, LOC400499, LOC402624, LOC440313, LOC441493, LOC645967, LOC730098, LONP1, LONP2, LONRF1, LONRF2, LONRF3, LOX, LOXHD1, LOXL1, LOXL2, LOXL3, LOXL4, LPA, LPAR1, LPAR2, LPAR3,
LPAR4, LPAR5, LPAR6, LPCAT1, LPCAT2, LPCAT3, LPCAT4, LPGAT1, LPIN1, LPIN2, LPIN3, LPL, LPP, LPXN, LRAT, LRATD1, LRATD2, LRBA, LRCH1, LRCH2, LRCH3, LRCH4, LRCOL1, LRFN2, LRFN3,
LRFN4, LRFN5, LRG1, LRGUK, LRIF1, LRIG1, LRIG2, LRIG3, LRIT3, LRMDA, LRP1, LRP10, LRP11, LRP12, LRP1B, LRP2, LRP2BP, LRP3, LRP4, LRP5, LRP5L, LRP6, LRP8, LRPAP1, LRPPRC,
LRR1, LRRC1, LRRC10, LRRC14, LRRC14B, LRRC15, LRRC17, LRRC19, LRRC2, LRRC20, LRRC23, LRRC24, LRRC25, LRRC26, LRRC27, LRRC28, LRRC3, LRRC31, LRRC32, LRRC34, LRRC36, LRRC37A, LRRC37A3, LRRC37B, LRRC38,
LRRC39, LRRC3B, LRRC3C, LRRC4, LRRC40, LRRC41, LRRC42, LRRC43, LRRC45, LRRC46, LRRC47, LRRC49, LRRC4C, LRRC52, LRRC53, LRRC55, LRRC56, LRRC57, LRRC58, LRRC59, LRRC61, LRRC63, LRRC69, LRRC7, LRRC70,
LRRC71, LRRC72, LRRC73, LRRC74B, LRRC75A, LRRC75B, LRRC8A, LRRC8B, LRRC8C, LRRC8D, LRRC8E, LRRC9, LRRCC1, LRRD1, LRRFIP1, LRRFIP2, LRRIQ1, LRRIQ3, LRRIQ4, LRRK1, LRRK2, LRRN1, LRRN2, LRRN3, LRRN4,
LRRTM1, LRRTM2, LRRTM3, LRRTM4, LRSAM1, LRTM1, LRTM2, LRTM3, LRTOMT, LRWD1, LSAMP, LSG1, LSM1, LSM10, LSM11, LSM12, LSM14A, LSM14B, LSM2, LSM3, LSM4, LSM5, LSM6, LSM7, LSM8,
LSMEM1, LSMEM2, LSR, LSS, LTA4H, LTAP1, LTB, LTB4R, LTB4R2, LTBP1, LTBP2, LTBP3, LTBP4, LTBR, LTF, LTN1, LTO1, LTV1, LUC7L, LUC7L2, LUC7L3, LUM, LURAP1, LURAP1L, LUZP1,
LUZP2, LUZP6, LVRN, LXN, LY6D, LY6E, LY6G5B, LY6G5C, LY6G6D, LY6G6E, LY6H, LY6K, LY75, LY86, LY9, LY96, LYAR, LYG2, LYLDT1, LYN, LYNX1, LYNX1-SLURP2, LYPD1, LYPD2, LYPD3,
LYPD4, LYPD5, LYPD6, LYPD6B, LYPD8, LYPLA1, LYPLA2, LYPLAL1, LYRM1, LYRM2, LYRM4, LYRM7, LYRM9, LYSET, LYSMD1, LYSMD2, LYSMD3, LYSMD4, LYST, LYVE1, LYZ, LYZL1, LYZL2, LZIC, LZTFL1,
LZTR1, LZTS2, LZTS3, M1AP, M6PR, MAB21L1, MAB21L2, MAB21L3, MAB21L4, MACC1, MACF1, MACIR, MACO1, MACROD1, MACROD2, MACROH2A1, MACROH2A2, MAD1L1, MAD2L1, MAD2L1BP, MAD2L2, MADCAM1, MADD, MAEA, MAEL,
MAF, MAF1, MAFA, MAFB, MAFF, MAFG, MAFK, MAG, MAGEA1, MAGEA11, MAGEA12, MAGEB1, MAGEB18, MAGEB2, MAGEB4, MAGEB5, MAGEB6, MAGEC1, MAGEC2, MAGED1, MAGED2, MAGEE1, MAGEE2, MAGEF1, MAGEH1,
MAGEL2, MAGI1, MAGI2, MAGI3, MAGIX, MAGOH, MAGOHB, MAGT1, MAIP1, MAJIN, MAK, MAK16, MAL, MAL2, MALL, MALRD1, MALSU1, MALT1, MAMDC2, MAMDC4, MAML1, MAML2, MAML3, MAMLD1, MAMSTR,
MAN1A1, MAN1A2, MAN1B1, MAN1C1, MAN2A1, MAN2A2, MAN2B1, MAN2B2, MAN2C1, MANBA, MANBAL, MANEA, MANEAL, MANF, MANSC1, MANSC4, MAOA, MAOB, MAP10, MAP1A, MAP1B, MAP1LC3A, MAP1LC3B, MAP1LC3B2, MAP1S,
MAP2, MAP2K1, MAP2K2, MAP2K3, MAP2K4, MAP2K5, MAP2K6, MAP2K7, MAP3K1, MAP3K10, MAP3K11, MAP3K12, MAP3K13, MAP3K14, MAP3K15, MAP3K19, MAP3K2, MAP3K20, MAP3K21, MAP3K3, MAP3K4, MAP3K5, MAP3K6, MAP3K7, MAP3K7CL,
MAP3K8, MAP3K9, MAP4, MAP4K1, MAP4K2, MAP4K3, MAP4K4, MAP4K5, MAP6, MAP6D1, MAP7, MAP7D1, MAP7D2, MAP7D3, MAP9, MAPDA, MAPK1, MAPK10, MAPK11, MAPK12, MAPK13, MAPK14, MAPK15, MAPK1IP1L, MAPK3,
MAPK4, MAPK6, MAPK7, MAPK8, MAPK8IP1, MAPK8IP2, MAPK8IP3, MAPK9, MAPKAP1, MAPKAPK2, MAPKAPK3, MAPKAPK5, MAPKBP1, MAPRE1, MAPRE2, MAPRE3, MAPT, MARCHF1, MARCHF10, MARCHF11, MARCHF2, MARCHF3, MARCHF4, MARCHF5, MARCHF6,
MARCHF7, MARCHF8, MARCHF9, MARCKS, MARCKSL1, MARCO, MARCOL, MARF1, MARK1, MARK2, MARK3, MARK4, MARS1, MARS2, MARVELD1, MARVELD2, MARVELD3, MAS1L, MASP1, MASP2, MAST1, MAST2, MAST3, MAST4, MASTL,
MAT1A, MAT2A, MAT2B, MATCAP1, MATCAP2, MATK, MATN1, MATN2, MATN3, MATN4, MATR3, MAU2, MAVS, MAX, MAZ, MB, MB21D2, MBD1, MBD2, MBD3, MBD3L1, MBD4, MBD5, MBD6, MBIP,
MBL2, MBLAC1, MBLAC2, MBNL1, MBNL2, MBNL3, MBOAT1, MBOAT2, MBOAT4, MBOAT7, MBP, MBTD1, MBTPS1, MBTPS2, MC1R, MC2R, MC3R, MC4R, MC5R, MCAM, MCAT, MCC, MCCC1, MCCC2, MCEE,
MCEMP1, MCF2, MCF2L, MCF2L2, MCFD2, MCHR1, MCHR2, MCIDAS, MCL1, MCM10, MCM2, MCM3, MCM3AP, MCM4, MCM5, MCM6, MCM7, MCM8, MCM9, MCMBP, MCMDC2, MCOLN1, MCOLN2, MCOLN3, MCPH1,
MCRIP1, MCRIP2, MCRS1, MCTP1, MCTP2, MCTS1, MCU, MCUB, MCUR1, MDC1, MDFI, MDFIC, MDFIC2, MDGA1, MDGA2, MDH1, MDH1B, MDH2, MDK, MDM2, MDM4, MDN1, MDP1, MDS2, ME1,
ME2, ME3, MEA1, MEAF6, MEAK7, MECOM, MECP2, MECR, MED1, MED10, MED11, MED12, MED12L, MED13, MED13L, MED14, MED15, MED16, MED17, MED18, MED19, MED20, MED21, MED22, MED23,
MED24, MED25, MED26, MED27, MED28, MED29, MED30, MED31, MED4, MED6, MED7, MED8, MED9, MEDAG, MEF2A, MEF2B, MEF2C, MEF2D, MEFV, MEGF10, MEGF11, MEGF6, MEGF8, MEGF9, MEI1,
MEIG1, MEIKIN, MEIOB, MEIOC, MEIOSIN, MEIS1, MEIS2, MEIS3, MELK, MELTF, MEMO1, MEN1, MEP1A, MEP1B, MEPCE, MEPE, MERTK, MESD, MESP1, MESP2, MEST, MET, METAP1, METAP1D, METAP2,
METRN, METRNL, METTL1, METTL13, METTL14, METTL15, METTL16, METTL17, METTL18, METTL21A, METTL22, METTL23, METTL24, METTL25, METTL25B, METTL26, METTL27, METTL2A, METTL2B, METTL3, METTL4, METTL5, METTL6, METTL8, METTL9,
MEX3A, MEX3B, MEX3C, MEX3D, MFAP1, MFAP3, MFAP3L, MFAP4, MFAP5, MFF, MFGE8, MFHAS1, MFN1, MFN2, MFNG, MFSD1, MFSD11, MFSD12, MFSD2A, MFSD2B, MFSD6, MFSD6L, MFSD8, MGA, MGAM,
MGAM2, MGARP, MGAT1, MGAT2, MGAT3, MGAT4A, MGAT4B, MGAT4C, MGAT5, MGAT5B, MGLL, MGME1, MGMT, MGP, MGRN1, MGST1, MGST2, MGST3, MIA2, MIA3, MIB1, MIB2, MICAL1, MICAL2, MICAL3,
MICALL1, MICALL2, MICB, MICOS10, MICOS10-NBL1, MICOS13, MICU1, MICU2, MICU3, MID1, MID1IP1, MID2, MIDEAS, MIDN, MIEF1, MIEF2, MIEN1, MIER1, MIER2, MIER3, MIF, MIF4GD, MIGA1, MIGA2, MIIP,
MILR1, MIMS1, MIMS2, MINAR1, MINDY1, MINDY2, MINDY3, MINDY4, MINDY4B, MINK1, MINPP1, MIOS, MIOX, MIP, MIPEP, MIPOL1, MIR1915HG, MIR9-1HG, MIS12, MIS18A, MIS18BP1, MISFA, MISO1, MISP, MISP3,
MITD1, MITF, MIX23, MIXL1, MKI67, MKKS, MKLN1, MKNK1, MKNK2, MKRN1, MKRN2, MKRN2OS, MKRN3, MKS1, MKX, MLANA, MLC1, MLEC, MLF1, MLF2, MLH1, MLH3, MLIP, MLKL, MLLT1,
MLLT10, MLLT11, MLLT3, MLLT6, MLN, MLNR, MLPH, MLST8, MLX, MLXIP, MLXIPL, MLYCD, MMAA, MMAB, MMACHC, MMADHC, MMD, MME, MMEL1, MMGT1, MMP1, MMP10, MMP11, MMP12, MMP13,
MMP14, MMP15, MMP16, MMP17, MMP2, MMP20, MMP21, MMP23B, MMP24, MMP24OS, MMP25, MMP26, MMP27, MMP3, MMP7, MMP8, MMP9, MMRN1, MMRN2, MMS19, MMS22L, MMUT, MN1, MNAT1, MND1,
MNMIP1, MNS1, MNT, MNX1, MOAP1, MOB1A, MOB1B, MOB2, MOB3A, MOB3B, MOB3C, MOB4, MOBP, MOCOS, MOCS1, MOCS2, MOCS3, MOG, MOGAT1, MOGAT2, MOGAT3, MOGS, MOK, MON1A, MON1B,
MON2, MORC1, MORC2, MORC3, MORC4, MORF4L1, MORF4L2, MORN1, MORN2, MORN3, MORN4, MORN5, MOSMO, MOSPD1, MOSPD2, MOSPD3, MOV10, MOV10L1, MOXD1, MPC1, MPC2, MPDU1, MPDZ, MPEG1, MPG,
MPHOSPH10, MPHOSPH6, MPHOSPH8, MPHOSPH9, MPI, MPIG6B, MPLKIP, MPND, MPO, MPP1, MPP2, MPP3, MPP4, MPP7, MPPE1, MPPED1, MPPED2, MPRIP, MPST, MPV17, MPV17L, MPV17L2, MPZ, MPZL1, MPZL2,
MPZL3, MR1, MRAP2, MRAS, MRC2, MRE11, MREG, MRFAP1, MRFAP1L1, MRGBP, MRGPRD, MRGPRF, MRGPRX2, MRGPRX3, MRGPRX4, MRI1, MRLN, MRM1, MRM2, MRM3, MRNIP, MRO, MROH1, MROH2A, MROH2B,
MROH6, MROH7, MROH8, MROH9, MRPL1, MRPL10, MRPL11, MRPL12, MRPL13, MRPL14, MRPL15, MRPL16, MRPL17, MRPL18, MRPL19, MRPL2, MRPL20, MRPL21, MRPL22, MRPL23, MRPL24, MRPL27, MRPL28, MRPL3, MRPL30,
MRPL32, MRPL33, MRPL34, MRPL35, MRPL36, MRPL37, MRPL38, MRPL39, MRPL4, MRPL40, MRPL41, MRPL42, MRPL43, MRPL44, MRPL45, MRPL46, MRPL47, MRPL48, MRPL49, MRPL50, MRPL51, MRPL52, MRPL53, MRPL54, MRPL55,
MRPL57, MRPL58, MRPL9, MRPS10, MRPS11, MRPS12, MRPS14, MRPS15, MRPS16, MRPS17, MRPS18A, MRPS18B, MRPS18C, MRPS2, MRPS21, MRPS22, MRPS23, MRPS24, MRPS25, MRPS26, MRPS27, MRPS28, MRPS30, MRPS31, MRPS33,
MRPS34, MRPS35, MRPS5, MRPS6, MRPS7, MRPS9, MRRF, MRS2, MRTFA, MRTFB, MRTO4, MS4A1, MS4A12, MS4A13, MS4A14, MS4A15, MS4A18, MS4A2, MS4A3, MS4A4E, MS4A5, MS4A6E, MS4A7, MS4A8, MSANTD2,
MSANTD3, MSANTD4, MSC, MSGN1, MSH2, MSH3, MSH4, MSH5, MSH6, MSI1, MSI2, MSL1, MSL2, MSL3, MSLN, MSMB, MSMO1, MSMP, MSN, MSR1, MSRA, MSRB1, MSRB2, MSRB3, MSS51,
MST1, MST1R, MSTN, MSTO1, MSX1, MSX2, MT-ATP6, MT-ATP8, MT-CO1, MT-CO2, MT-CYB, MT-ND1, MT-ND2, MT-ND3, MT-ND4, MT-ND4L, MT-ND5, MT-ND6, MT1A, MT1B, MT1E, MT1F, MT1G, MT1H, MT1HL1,
MT1M, MT1X, MT2A, MTA1, MTA2, MTA3, MTAP, MTARC1, MTARC2, MTBP, MTCH1, MTCH2, MTCL1, MTCL2, MTCL3, MTCP1, MTDH, MTERF1, MTERF2, MTERF3, MTERF4, MTF1, MTF2, MTFMT, MTFP1,
MTFR1, MTFR1L, MTFR2, MTG1, MTG2, MTHFD1, MTHFD1L, MTHFD2, MTHFD2L, MTHFR, MTHFS, MTHFSD, MTIF2, MTIF3, MTLN, MTM1, MTMR1, MTMR10, MTMR11, MTMR12, MTMR14, MTMR2, MTMR3, MTMR4, MTMR6,
MTMR7, MTMR8, MTMR9, MTNAP1, MTNR1A, MTO1, MTOR, MTPAP, MTPN, MTR, MTRES1, MTREX, MTRF1, MTRF1L, MTRFR, MTRNR2L1, MTRNR2L11, MTRNR2L12, MTRNR2L3, MTRNR2L5, MTRNR2L7, MTRNR2L8, MTRR, MTSS1, MTSS2,
MTTP, MTURN, MTUS1, MTUS2, MTX1, MTX2, MTX3, MUC1, MUC12, MUC13, MUC15, MUC16, MUC17, MUC19, MUC2, MUC20, MUC21, MUC22, MUC3A, MUC4, MUC5AC, MUC5B, MUC7, MUCL1, MUL1,
MUS81, MUSK, MUSTN1, MUTYH, MVB12A, MVB12B, MVD, MVK, MVP, MX1, MX2, MXD1, MXD3, MXD4, MXI1, MXRA5, MXRA7, MXRA8, MYADM, MYB, MYBBP1A, MYBL1, MYBL2, MYBPC1, MYBPC2,
MYBPC3, MYBPH, MYBPHL, MYC, MYCBP, MYCBP2, MYCBPAP, MYCL, MYCN, MYD88, MYDGF, MYEF2, MYEOV, MYF5, MYF6, MYG1, MYH1, MYH10, MYH11, MYH14, MYH15, MYH3, MYH4, MYH7, MYH7B,
MYH8, MYH9, MYL1, MYL10, MYL11, MYL12A, MYL12B, MYL2, MYL3, MYL5, MYL6, MYL6B, MYL7, MYL9, MYLIP, MYLK, MYLK3, MYLK4, MYMK, MYNN, MYO10, MYO15A, MYO15B, MYO16, MYO18A,
MYO18B, MYO19, MYO1A, MYO1B, MYO1C, MYO1D, MYO1E, MYO1F, MYO1H, MYO3A, MYO3B, MYO5A, MYO5B, MYO5C, MYO6, MYO7A, MYO9A, MYO9B, MYOC, MYOCD, MYOD1, MYOF, MYOG, MYOM1, MYOM2,
MYOM3, MYORG, MYOT, MYOZ2, MYOZ3, MYPN, MYPOP, MYRF, MYRFL, MYRIP, MYSM1, MYT1, MYT1L, MYZAP, MZB1, MZF1, MZT1, MZT2A, MZT2B, N4BP1, N4BP2, N4BP2L1, N4BP2L2, N4BP3, NAA10,
NAA15, NAA16, NAA20, NAA25, NAA30, NAA35, NAA38, NAA40, NAA50, NAA60, NAA80, NAAA, NAALAD2, NAALADL1, NAALADL2, NAB1, NAB2, NABP1, NABP2, NACA, NACA2, NACC1, NACC2, NADK, NADK2,
NADSYN1, NAE1, NAF1, NAGA, NAGK, NAGLU, NAGPA, NAGS, NAIF1, NAIP, NALCN, NALF1, NALF2, NAMPT, NANOGP8, NANOS1, NANOS3, NANP, NANS, NAP1L1, NAP1L2, NAP1L3, NAP1L4, NAP1L5, NAP1L6P,
NAPA, NAPB, NAPEPLD, NAPG, NAPRT, NAPSA, NARF, NARS1, NARS2, NASP, NAT1, NAT10, NAT14, NAT16, NAT2, NAT8, NAT9, NATD1, NAV1, NAV2, NAV3, NAXD, NAXE, NBAS, NBDY,
NBEA, NBEAL1, NBEAL2, NBL1, NBN, NBPF1, NBPF11, NBPF12, NBPF14, NBPF15, NBPF19, NBPF26, NBPF3, NBPF4, NBPF6, NBPF9, NBR1, NCALD, NCAM1, NCAM2, NCAN, NCAPD2, NCAPD3, NCAPG, NCAPG2,
NCAPH, NCAPH2, NCBP1, NCBP2, NCBP2AS2, NCBP2L, NCBP3, NCCRP1, NCDN, NCEH1, NCF2, NCF4, NCK1, NCK2, NCKAP1, NCKAP1L, NCKAP5, NCKAP5L, NCKIPSD, NCLN, NCMAP, NCOA1, NCOA2, NCOA3, NCOA4,
NCOA5, NCOA6, NCOA7, NCOR1, NCOR2, NCR2, NCR3LG1, NCS1, NCSTN, NDC1, NDC80, NDE1, NDEL1, NDFIP1, NDFIP2, NDN, NDNF, NDOR1, NDP, NDRG1, NDRG2, NDRG3, NDRG4, NDST1, NDST2,
NDST3, NDST4, NDUFA1, NDUFA10, NDUFA11, NDUFA12, NDUFA13, NDUFA2, NDUFA3, NDUFA5, NDUFA6, NDUFA7, NDUFA8, NDUFA9, NDUFAB1, NDUFAF1, NDUFAF2, NDUFAF3, NDUFAF4, NDUFAF5, NDUFAF6, NDUFAF7, NDUFAF8, NDUFB1, NDUFB10,
NDUFB11, NDUFB2, NDUFB3, NDUFB4, NDUFB5, NDUFB6, NDUFB7, NDUFB8, NDUFB9, NDUFC1, NDUFC2, NDUFC2-KCTD14, NDUFS1, NDUFS2, NDUFS3, NDUFS4, NDUFS5, NDUFS6, NDUFS7, NDUFS8, NDUFV1, NDUFV2, NDUFV3, NEB, NEBL,
NECAB1, NECAB2, NECAB3, NECAP1, NECAP2, NECTIN1, NECTIN2, NECTIN3, NECTIN4, NEDD1, NEDD4, NEDD4L, NEDD8, NEDD8-MDP1, NEDD9, NEFH, NEFL, NEFM, NEGR1, NEIL1, NEIL2, NEIL3, NEK1, NEK10, NEK11,
NEK2, NEK3, NEK4, NEK5, NEK6, NEK7, NEK8, NEK9, NELFA, NELFB, NELFCD, NELFE, NELL1, NELL2, NEMF, NEMP1, NEMP2, NENF, NEO1, NES, NET1, NETO1, NETO2, NEU1, NEU3,
NEU4, NEURL1, NEURL1B, NEURL2, NEURL3, NEURL4, NEUROD2, NEUROD4, NEUROD6, NEUROG2, NEUROG3, NEXMIF, NEXN, NF1, NF2, NFAM1, NFASC, NFAT5, NFATC1, NFATC2, NFATC2IP, NFATC3, NFATC4, NFE2, NFE2L1,
NFE2L2, NFE2L3, NFIA, NFIB, NFIC, NFIL3, NFIX, NFKB1, NFKB2, NFKBIA, NFKBIB, NFKBID, NFKBIE, NFKBIL1, NFKBIZ, NFRKB, NFS1, NFU1, NFX1, NFXL1, NFYA, NFYB, NFYC, NGB, NGDN,
NGEF, NGF, NGFR, NGLY1, NGRN, NHEJ1, NHERF1, NHERF2, NHLH2, NHLRC1, NHLRC2, NHLRC3, NHP2, NHS, NHSL1, NHSL2, NHSL3, NIBAN1, NIBAN2, NIBAN3, NICN1, NICOL1, NID1, NID2, NIF3L1,
NIFK, NIM1K, NIN, NINJ1, NINJ2, NINL, NIP7, NIPA1, NIPA2, NIPAL1, NIPAL2, NIPAL3, NIPAL4, NIPBL, NIPSNAP1, NIPSNAP2, NIPSNAP3A, NIPSNAP3B, NISCH, NIT1, NIT2, NKAIN1, NKAIN2, NKAIN3, NKAIN4,
NKAP, NKAPD1, NKD1, NKD2, NKIRAS1, NKIRAS2, NKPD1, NKRF, NKTR, NKX1-2, NKX2-1, NKX2-2, NKX2-3, NKX2-4, NKX2-6, NKX2-8, NKX3-1, NKX3-2, NKX6-1, NKX6-2, NKX6-3, NLE1, NLGN1, NLGN2, NLGN3,
NLGN4X, NLGN4Y, NLK, NLN, NLRC3, NLRC4, NLRC5, NLRP1, NLRP11, NLRP12, NLRP14, NLRP2, NLRP3, NLRP4, NLRP6, NLRP8, NLRX1, NMB, NMBR, NMD3, NME1, NME2, NME3, NME4, NME5,
NME6, NME7, NME8, NME9, NMI, NMNAT1, NMNAT2, NMNAT3, NMRAL1, NMRK1, NMS, NMT1, NMT2, NMU, NMUR2, NNAT, NNMT, NNT, NOA1, NOAZFP, NOB1, NOBOX, NOC2L, NOC3L, NOC4L,
NOCT, NOD1, NOD2, NODAL, NOG, NOL10, NOL11, NOL12, NOL3, NOL4, NOL4L, NOL6, NOL7, NOL8, NOL9, NOLC1, NOM1, NOMO1, NOMO2, NOMO3, NONO, NOP10, NOP14, NOP16, NOP2,
NOP53, NOP56, NOP58, NOP9, NOPCHAP1, NOS1, NOS1AP, NOS2, NOS3, NOSIP, NOSTRIN, NOTCH1, NOTCH2, NOTCH2NLA, NOTCH3, NOTCH4, NOTO, NOTUM, NOVA1, NOVA2, NOX1, NOX3, NOX4, NOX5, NOXA1,
NOXO1, NOXRED1, NPAP1, NPAS1, NPAS2, NPAS3, NPAS4, NPAT, NPB, NPBWR1, NPC1, NPC1L1, NPC2, NPDC1, NPEPL1, NPEPPS, NPFF, NPFFR1, NPFFR2, NPHP1, NPHP3, NPHP4, NPHS1, NPIPB2, NPIPB4,
NPIPB8, NPL, NPLOC4, NPM1, NPM2, NPM3, NPNT, NPPB, NPPC, NPR1, NPR2, NPR3, NPRL2, NPRL3, NPSR1, NPTN, NPTX1, NPTX2, NPTXR, NPVF, NPW, NPY, NPY1R, NPY2R, NPY4R,
NPY5R, NQO1, NQO2, NR0B1, NR0B2, NR1D1, NR1D2, NR1H2, NR1H3, NR1H4, NR1I2, NR1I3, NR2C1, NR2C2, NR2C2AP, NR2E1, NR2E3, NR2F1, NR2F2, NR2F6, NR3C1, NR3C2, NR4A1, NR4A2, NR4A3,
NR5A2, NR6A1, NRAP, NRARP, NRAS, NRBF2, NRBP1, NRBP2, NRCAM, NRDC, NRDE2, NREP, NRF1, NRG1, NRG2, NRG3, NRG4, NRGN, NRIP1, NRIP2, NRIP3, NRK, NRL, NRM, NRN1,
NRN1L, NRP1, NRP2, NRROS, NRSN1, NRSN2, NRTN, NRXN1, NRXN2, NRXN3, NSA2, NSD1, NSD2, NSD3, NSDHL, NSF, NSFL1C, NSG1, NSG2, NSL1, NSMAF, NSMCE1, NSMCE2, NSMCE3, NSMCE4A,
NSMF, NSRP1, NSUN2, NSUN3, NSUN4, NSUN5, NSUN6, NSUN7, NT5C, NT5C1A, NT5C1B, NT5C2, NT5C3A, NT5C3B, NT5DC1, NT5DC2, NT5DC3, NT5DC4, NT5E, NT5M, NTAN1, NTAQ1, NTF3, NTHL1, NTM,
NTMT1, NTMT2, NTN1, NTN4, NTNG1, NTNG2, NTPCR, NTRK1, NTRK2, NTRK3, NTS, NTSR1, NTSR2, NUAK1, NUAK2, NUB1, NUBP1, NUBP2, NUBPL, NUCB1, NUCB2, NUCKS1, NUCLEOLIN, NUDC, NUDCD1,
NUDCD2, NUDCD3, NUDT1, NUDT10, NUDT11, NUDT12, NUDT13, NUDT14, NUDT15, NUDT16, NUDT16L1, NUDT17, NUDT18, NUDT19, NUDT2, NUDT21, NUDT22, NUDT3, NUDT4, NUDT4B, NUDT5, NUDT6, NUDT7, NUDT8, NUDT9,
NUF2, NUFIP1, NUFIP2, NUGGC, NUMA1, NUMB, NUMBL, NUP107, NUP133, NUP153, NUP155, NUP160, NUP188, NUP205, NUP210, NUP210L, NUP214, NUP35, NUP37, NUP42, NUP43, NUP50, NUP54, NUP58, NUP62,
NUP62CL, NUP85, NUP88, NUP93, NUP98, NUPR1, NUPR2, NUS1, NUSAP1, NUTF2, NUTM1, NUTM2A, NUTM2G, NVL, NWD1, NWD2, NXF1, NXN, NXNL2, NXPE1, NXPE2, NXPE3, NXPE4, NXPH1, NXPH2,
NXPH3, NXPH4, NXT1, NXT2, NYAP1, NYAP2, NYNRIN, NYX, OAF, OARD1, OAS1, OAS2, OAS3, OASL, OAT, OAZ1, OAZ2, OAZ3, OBI1, OBP2A, OBSCN, OBSCN-AS1, OBSL1, OC90, OCA2,
OCC1, OCEL1, OCIAD1, OCIAD2, OCLM, OCLN, OCM, OCM2, OCRL, ODAD1, ODAD2, ODAD3, ODAD4, ODAM, ODAPH, ODC1, ODF1, ODF2, ODF2L, ODF4, ODR4, OFCC1, OFD1, OGA, OGDH,
OGDHL, OGFOD1, OGFOD2, OGFOD3, OGFR, OGFRL1, OGG1, OGN, OGT, OIP5, OIT3, OLA1, OLAH, OLFM1, OLFM2, OLFM3, OLFM4, OLFML1, OLFML2A, OLFML2B, OLFML3, OLIG1, OLIG2, OLIG3, OLR1,
OMA1, OMD, OMG, OMP, ONECUT1, ONECUT2, ONECUT3, OOEP, OOSP2, OOSP3, OOSP4A, OOSP4B, OPA1, OPA3, OPALIN, OPCML, OPHN1, OPLAH, OPN1LW, OPN1SW, OPN3, OPN4, OPN5, OPRK1, OPRL1,
OPRM1, OPRPN, OPTC, OPTN, OR10A4, OR10A5, OR10A7, OR10AD1, OR10C1, OR10D3, OR10G2, OR10G3, OR10G6, OR10G7, OR10H1, OR10H4, OR10H5, OR10K1, OR10K2, OR10P1, OR10Q1, OR10V1, OR10W1, OR11G2, OR11L1,
OR13A1, OR13C2, OR13C5, OR13C8, OR13D1, OR13F1, OR13G1, OR13H1, OR13J1, OR14A16, OR14A2, OR1A1, OR1D2, OR1F1, OR1G1, OR1J1, OR1J4, OR1L4, OR1M1, OR1N1, OR1N2, OR1Q1, OR2A12, OR2A14, OR2A2,
OR2A25, OR2A5, OR2A7, OR2AJ1, OR2AP1, OR2AT4, OR2B2, OR2B6, OR2C1, OR2F1, OR2F2, OR2H1, OR2I1, OR2J3, OR2K2, OR2L13, OR2S2, OR2T10, OR2T11, OR2T12, OR2T33, OR2T35, OR2V1, OR2V2, OR3A1,
OR4A16, OR4B1, OR4C12, OR4C15, OR4C3, OR4C5, OR4D10, OR4D11, OR4D2, OR4D6, OR4D9, OR4E1, OR4E2, OR4F15, OR4F6, OR4K1, OR4K14, OR4K2, OR4K5, OR4Q2, OR4Q3, OR51A2, OR51A4, OR51A7, OR51B2,
OR51D1, OR51E2, OR51F1, OR51F2, OR51G2, OR51H1, OR51I2, OR51J1, OR51M1, OR51S1, OR52E5, OR52I1, OR52I2, OR52J3, OR52K1, OR52L1, OR52R1, OR56A3, OR56A5, OR5A2, OR5AC2, OR5AP2, OR5AS1, OR5AU1, OR5B12,
OR5B2, OR5C1, OR5D18, OR5H1, OR5H15, OR5I1, OR5K2, OR5K3, OR5K4, OR5M1, OR5M10, OR5M11, OR5M3, OR5M9, OR5P3, OR5T1, OR6A2, OR6B1, OR6B2, OR6C65, OR6C68, OR6C70, OR6C74, OR6C75, OR6C76,
OR6J1, OR6M1, OR6N2, OR6Q1, OR7A5, OR7C1, OR7D2, OR7D4, OR8A1, OR8B4, OR8D1, OR8D4, OR8G1, OR8H2, OR8H3, OR8I2, OR8K1, OR8K3, OR8S1, OR8U1, OR9G1, OR9Q1, ORAI1, ORAI2, ORAI3,
ORC1, ORC2, ORC3, ORC4, ORC5, ORC6, ORM1, ORM2, ORMDL1, ORMDL2, ORMDL3, OS9, OSBP, OSBP2, OSBPL10, OSBPL11, OSBPL1A, OSBPL2, OSBPL3, OSBPL5, OSBPL6, OSBPL7, OSBPL8, OSBPL9, OSCAR,
OSCP1, OSER1, OSGEP, OSGEPL1, OSGIN1, OSGIN2, OSMR, OSR1, OSR2, OST4, OSTC, OSTF1, OSTM1, OSTN, OTC, OTOA, OTOF, OTOG, OTOGL, OTOL1, OTOP1, OTOP2, OTOP3, OTOR, OTOS,
OTP, OTUB1, OTUB2, OTUD1, OTUD3, OTUD4, OTUD5, OTUD6B, OTUD7A, OTUD7B, OTULIN, OTULINL, OTX1, OTX2, OVCA2, OVCH1, OVGP1, OVOL1, OVOL2, OXA1L, OXCT1, OXGR1, OXLD1, OXNAD1, OXR1,
OXSM, OXSR1, OXTR, P2RX1, P2RX2, P2RX4, P2RX5, P2RX6, P2RX7, P2RY1, P2RY10, P2RY12, P2RY13, P2RY14, P2RY2, P2RY6, P2RY8, P3H1, P3H2, P3H3, P3H4, P4HA1, P4HA2, P4HA3, P4HB,
P4HTM, PA2G4, PAAF1, PAAT, PABIR1, PABIR2, PABIR3, PABPC1, PABPC1L, PABPC3, PABPC4, PABPC4L, PABPC5, PABPN1, PACC1, PACRG, PACRGL, PACS1, PACS2, PACSIN1, PACSIN2, PACSIN3, PADI1, PADI2, PADI3,
PADI4, PADI6, PAEP, PAF1, PAFAH1B1, PAFAH1B2, PAFAH1B3, PAFAH2, PAG1, PAGE1, PAGE4, PAGE5, PAGR1, PAH, PAICS, PAIP1, PAIP2, PAIP2B, PAK1, PAK1IP1, PAK2, PAK3, PAK4, PAK5, PAK6,
PALB2, PALD1, PALLD, PALM, PALM2AKAP2, PALM3, PALMD, PALS1, PALS2, PAM, PAM16, PAMR1, PAN2, PAN3, PANK1, PANK2, PANK3, PANK4, PANX1, PANX2, PANX3, PAOX, PAPLN, PAPOLA, PAPOLB,
PAPOLG, PAPPA, PAPPA2, PAPSS1, PAPSS2, PAQR3, PAQR4, PAQR5, PAQR6, PAQR7, PAQR8, PAQR9, PARD3, PARD3B, PARD6A, PARD6B, PARD6G, PARG, PARK7, PARL, PARM1, PARN, PARP1, PARP10, PARP11,
PARP12, PARP14, PARP15, PARP16, PARP2, PARP3, PARP4, PARP6, PARP8, PARP9, PARPBP, PARS2, PARVA, PARVB, PARVG, PASK, PATE2, PATE3, PATJ, PATL1, PATL2, PATZ1, PAWR, PAX1, PAX2,
PAX3, PAX5, PAX6, PAX7, PAX8, PAX9, PAXBP1, PAXIP1, PAXX, PBDC1, PBK, PBLD, PBOV1, PBRM1, PBX1, PBX2, PBX3, PBX4, PBXIP1, PC, PCBD1, PCBD2, PCBP1, PCBP2, PCBP3,
PCBP4, PCCA, PCCB, PCDH1, PCDH10, PCDH11X, PCDH12, PCDH15, PCDH17, PCDH18, PCDH19, PCDH20, PCDH7, PCDH8, PCDH9, PCDHA1, PCDHA10, PCDHA11, PCDHA12, PCDHA13, PCDHA2, PCDHA3, PCDHA4, PCDHA5, PCDHA6,
PCDHA7, PCDHA8, PCDHAC1, PCDHAC2, PCDHB1, PCDHB10, PCDHB11, PCDHB12, PCDHB13, PCDHB14, PCDHB15, PCDHB16, PCDHB2, PCDHB3, PCDHB4, PCDHB5, PCDHB6, PCDHB7, PCDHB8, PCDHB9, PCDHGA1, PCDHGA10, PCDHGA12, PCDHGA2, PCDHGA3,
PCDHGA4, PCDHGA5, PCDHGA6, PCDHGA9, PCDHGB1, PCDHGB2, PCDHGB3, PCDHGB4, PCDHGB5, PCDHGB6, PCDHGB7, PCDHGC3, PCDHGC4, PCED1A, PCED1B, PCF11, PCGF1, PCGF2, PCGF3, PCGF5, PCGF6, PCID2, PCIF1, PCK1, PCK2,
PCLAF, PCLO, PCM1, PCMT1, PCMTD1, PCMTD2, PCNA, PCNP, PCNT, PCNX1, PCNX2, PCNX3, PCNX4, PCOLCE, PCOLCE2, PCP4, PCSK1, PCSK1N, PCSK2, PCSK4, PCSK5, PCSK6, PCSK7, PCSK9, PCTP,
PCYOX1, PCYOX1L, PCYT1A, PCYT1B, PCYT2, PDAP1, PDC, PDCD10, PDCD11, PDCD1LG2, PDCD2, PDCD2L, PDCD4, PDCD5, PDCD6, PDCD6IP, PDCD7, PDCL, PDCL2, PDCL3, PDE10A, PDE11A, PDE12, PDE1A, PDE1B,
PDE1C, PDE2A, PDE3A, PDE3B, PDE4A, PDE4B, PDE4C, PDE4D, PDE4DIP, PDE5A, PDE6A, PDE6B, PDE6C, PDE6D, PDE7A, PDE7B, PDE8A, PDE8B, PDE9A, PDF, PDGFA, PDGFB, PDGFC, PDGFD, PDGFRA,
PDGFRB, PDGFRL, PDHA1, PDHA2, PDHB, PDHX, PDIA3, PDIA4, PDIA5, PDIA6, PDIK1L, PDILT, PDK1, PDK2, PDK3, PDK4, PDLIM1, PDLIM2, PDLIM3, PDLIM4, PDLIM5, PDLIM7, PDP1, PDP2, PDPK1,
PDPN, PDPR, PDRG1, PDS5A, PDS5B, PDSS1, PDSS2, PDX1, PDXDC1, PDXK, PDXP, PDYN, PDZD11, PDZD2, PDZD4, PDZD7, PDZD8, PDZD9, PDZK1, PDZK1IP1, PDZRN3, PDZRN4, PEAK1, PEAK3, PEAR1

Transcription factor: FOXA1 (forkhead box A1)
